# sequestering of triglyceride

Organism: Homo sapiens
Source: miEAA, miRPathDB GO Biological process mature

microRNAs (3):
hsa-miR-138-5p hsa-miR-130a-3p hsa-miR-148b-3p
